microRNA set: response to carbohydrate
Species: Homo sapiens
Database: miEAA, miRPathDB GO Biological process mature

microRNAs (29):
- hsa-miR-31-5p
- hsa-miR-4720-3p
- hsa-miR-200c-3p
- hsa-miR-221-3p
- hsa-miR-128-3p
- hsa-miR-381-3p
- hsa-miR-146a-5p
- hsa-miR-18a-5p
- hsa-miR-34a-5p
- hsa-miR-1185-1-3p
- hsa-miR-422a
- hsa-miR-494-3p
- hsa-miR-22-3p
- hsa-miR-1185-2-3p
- hsa-miR-199a-5p
- hsa-miR-27a-3p
- hsa-miR-200a-3p
- hsa-miR-6826-5p
- hsa-miR-138-5p
- hsa-miR-182-5p
- hsa-miR-145-5p
- hsa-miR-205-5p
- hsa-let-7f-2-3p
- hsa-miR-29b-3p
- hsa-miR-625-3p
- hsa-miR-206
- hsa-miR-4799-5p
- hsa-miR-9-5p
- hsa-miR-155-5p
